MITF (melanocyte inducing transcription factor)
Homo sapiens, TFLink, small-scale evidence

Targets (41):
- DCT (dopachrome tautomerase): chromatin immunoprecipitation assay, inferred by curator [GTRD, KEGG_via_DoRothEA, ORegAnno, PAZAR, ReMap, TFactS_via_DoRothea, TRRUST]; PMID 1999537, 29126285, 19067971, 27899662, 26578589, 15892717 and 4 more
- HIF1A (hypoxia inducible factor 1 subunit alpha): chromatin immunoprecipitation assay, inferred by curator [GTRD, ORegAnno, PAZAR, ReMap, TRRUST]; PMID 29126285, 26578589, 18971253, 27924024, 22012259, 29087512
- KIT (KIT proto-oncogene, receptor tyrosine kinase): chromatin immunoprecipitation assay, inferred by curator [GTRD, ORegAnno, PAZAR, ReMap, TFactS_via_DoRothea, TRRUST]; PMID 1999537, 29126285, 19067971, 26578589, 22761861, 18971253 and 3 more
- TYR (tyrosinase): chromatin immunoprecipitation assay, inferred by curator [GTRD, KEGG_via_DoRothEA, ORegAnno, PAZAR, ReMap, TFactS_via_DoRothea, TRRUST]; PMID 1999537, 29126285, 21910056, 12034359, 10080955, 18424413 and 12 more
- BCL2A1 (BCL2 related protein A1): inferred by curator [ORegAnno, PAZAR, TRRUST]; PMID 23447565, 29087512, 18971253, 26578589
- CTSK (cathepsin K): chromatin immunoprecipitation assay, inferred by curator [GTRD, ReMap, TRRUST]; PMID 21602817, 29087512, 29126285, 27924024
- GPNMB (glycoprotein nmb): chromatin immunoprecipitation assay, inferred by curator [GTRD, ORegAnno, PAZAR, TFactS_via_DoRothea, TRRUST]; PMID 1999537, 19067971, 26578589, 22761861, 18971253, 27924024 and 2 more
- BCL2 (BCL2 apoptosis regulator): chromatin immunoprecipitation assay, inferred by curator [GTRD, ORegAnno, PAZAR, ReMap, TFactS_via_DoRothea]; PMID 1999537, 29126285, 19067971, 26578589, 22761861, 18971253 and 1 more
- TRPM1 (transient receptor potential cation channel subfamily M member 1): chromatin immunoprecipitation assay, inferred by curator [GTRD, ORegAnno, PAZAR, TFactS_via_DoRothea, TRRUST]; PMID 15577322, 20482673, 1999537, 19067971, 14744763, 26578589 and 4 more
- CD40LG (CD40 ligand): inferred by curator [TRRUST]; PMID 29087512, 11425859
- HOXB4 (homeobox B4): electrophoretic mobility shift assay, inferred by curator [HTRI, TRRUST]; PMID 29087512, 22900683, 11085749
- CDK2 (cyclin dependent kinase 2): chromatin immunoprecipitation assay, inferred by curator [GTRD, ORegAnno, PAZAR, ReMap, TFactS_via_DoRothea, TRRUST]; PMID 1999537, 15607961, 29126285, 19067971, 26578589, 22761861 and 3 more
- CLCN7 (Cl-/H+ antiporter 7): chromatin immunoprecipitation assay, inferred by curator [GTRD, ORegAnno, PAZAR, TFactS_via_DoRothea]; PMID 1999537, 19067971, 26578589, 22761861, 18971253, 27924024
- GPR143 (G protein-coupled receptor 143): chromatin immunoprecipitation assay, inferred by curator [GTRD, ORegAnno, PAZAR, TFactS_via_DoRothea]; PMID 1999537, 19067971, 26578589, 22761861, 18971253, 27924024
- MC1R (melanocortin 1 receptor): chromatin immunoprecipitation assay, inferred by curator [GTRD, ReMap, TRRUST]; PMID 12204775, 29087512, 29126285, 27924024
- MET (MET proto-oncogene, receptor tyrosine kinase): chromatin immunoprecipitation assay, inferred by curator [GTRD, ORegAnno, PAZAR, ReMap, TFactS_via_DoRothea, TRRUST]; PMID 1999537, 29126285, 19067971, 26578589, 17371876, 22761861 and 3 more
- SCYL1 (SCY1 like pseudokinase 1): chromatin immunoprecipitation assay, inferred by curator [GTRD, ReMap, TRRUST]; PMID 29087512, 29126285, 27924024, 11425859
- RAB27A (RAB27A, member RAS oncogene family): chromatin immunoprecipitation assay, inferred by curator [GTRD, ORegAnno, PAZAR, TFactS_via_DoRothea]; PMID 1999537, 19067971, 26578589, 22761861, 18971253, 27924024
- KCNMA1 (potassium calcium-activated channel subfamily M alpha 1): chromatin immunoprecipitation assay, inferred by curator [GTRD, ReMap, TRRUST]; PMID 29126285, 29087512, 21072171, 27924024
- NGFR (nerve growth factor receptor): chromatin immunoprecipitation assay, inferred by curator [GTRD, TFactS_via_DoRothea]; PMID 1999537, 22761861, 27924024, 19067971
- FOS (Fos proto-oncogene, AP-1 transcription factor subunit): chromatin immunoprecipitation assay, inferred by curator [GTRD, ORegAnno, PAZAR, ReMap, TRRUST]; PMID 29126285, 14737107, 26578589, 18971253, 27924024, 29087512
- TYRP1 (tyrosinase related protein 1): chromatin immunoprecipitation assay, inferred by curator [GTRD, KEGG_via_DoRothEA, ORegAnno, PAZAR, TFactS_via_DoRothea, TRRUST]; PMID 1999537, 19067971, 10080955, 27899662, 26578589, 22371403 and 6 more
- CDKN2A (cyclin dependent kinase inhibitor 2A): chromatin immunoprecipitation assay, inferred by curator [GTRD, ORegAnno, PAZAR, TFactS_via_DoRothea]; PMID 1999537, 19067971, 26578589, 22761861, 18971253, 27924024
- SNAI2 (snail family transcriptional repressor 2): chromatin immunoprecipitation assay, inferred by curator [GTRD, ORegAnno, PAZAR, ReMap, TFactS_via_DoRothea]; PMID 1999537, 29126285, 26578589, 22761861, 18971253, 27924024
- BIRC7 (baculoviral IAP repeat containing 7): chromatin immunoprecipitation assay, electrophoretic mobility shift assay, inferred by curator [GTRD, HTRI, ORegAnno, PAZAR, ReMap, TFactS_via_DoRothea, TRRUST]; PMID 1999537, 29126285, 18451137, 19067971, 26578589, 22761861 and 4 more
- BEST1 (bestrophin 1): chromatin immunoprecipitation assay, inferred by curator [GTRD, ORegAnno, PAZAR, TFactS_via_DoRothea, TRRUST]; PMID 1999537, 20530484, 19067971, 26578589, 22761861, 18971253 and 3 more
- TPSB2 (tryptase beta 2): inferred by curator [TFactS_via_DoRothea]; PMID 1999537, 15451032, 22761861, 19067971
- TBX2 (T-box transcription factor 2): chromatin immunoprecipitation assay, inferred by curator [GTRD, TFactS_via_DoRothea]; PMID 1999537, 22761861, 27924024
- MLANA (melan-A): chromatin immunoprecipitation assay, inferred by curator [GTRD, ORegAnno, PAZAR, ReMap, TFactS_via_DoRothea, TRRUST]; PMID 1999537, 12819038, 29126285, 19067971, 14744763, 26578589 and 4 more
- OSCAR (osteoclast associated Ig-like receptor): chromatin immunoprecipitation assay, inferred by curator [GTRD, TFactS_via_DoRothea]; PMID 1999537, 22761861, 27924024, 19067971
- PRKCB (protein kinase C beta): chromatin immunoprecipitation assay, inferred by curator [GTRD, ORegAnno, PAZAR, TRRUST]; PMID 26578589, 16411896, 18971253, 27924024, 29087512
- SLTM (SAFB like transcription modulator): chromatin immunoprecipitation assay, inferred by curator [GTRD, ReMap, TRRUST]; PMID 17371876, 29087512, 29126285, 27924024
- PMEL (premelanosome protein): chromatin immunoprecipitation assay, inferred by curator [GTRD, ORegAnno, PAZAR, TFactS_via_DoRothea, TRRUST]; PMID 1999537, 12819038, 19067971, 26578589, 22761861, 18971253 and 2 more
- ACP5 (acid phosphatase 5, tartrate resistant): chromatin immunoprecipitation assay, inferred by curator [GTRD, ORegAnno, PAZAR, TRRUST]; PMID 26578589, 15737031, 18971253, 27924024, 11481336, 29087512
- HERC2 (HECT and RLD domain containing E3 ubiquitin protein ligase 2): inferred by curator [ORegAnno, PAZAR, TRRUST]; PMID 29087512, 22234890, 18971253, 26578589
- APEX1 (apurinic/apyrimidinic endodeoxyribonuclease 1): chromatin immunoprecipitation assay, inferred by curator [GTRD, ORegAnno, PAZAR, ReMap, TFactS_via_DoRothea]; PMID 1999537, 29126285, 26578589, 22761861, 18971253, 27924024
- PPARGC1A (PPARG coactivator 1 alpha): chromatin immunoprecipitation assay, inferred by curator [GTRD, ORegAnno, PAZAR, ReMap, TRRUST]; PMID 29126285, 26578589, 18971253, 27924024, 23416000, 29087512
- DIAPH1 (diaphanous related formin 1): chromatin immunoprecipitation assay, inferred by curator [GTRD, ORegAnno, PAZAR, ReMap, TFactS_via_DoRothea]; PMID 1999537, 29126285, 19067971, 26578589, 22761861, 18971253 and 1 more
- CDKN1A (cyclin dependent kinase inhibitor 1A): chromatin immunoprecipitation assay, inferred by curator [GTRD, TFactS_via_DoRothea]; PMID 1999537, 22761861, 27924024, 19067971
- SERPINF1 (serpin family F member 1): chromatin immunoprecipitation assay, inferred by curator [GTRD, ORegAnno, PAZAR, TRRUST]; PMID 22115973, 26578589, 18971253, 27924024, 29087512
- OCA2 (OCA2 melanosomal transmembrane protein): chromatin immunoprecipitation assay, inferred by curator [GTRD, ORegAnno, PAZAR, TRRUST]; PMID 26578589, 18971253, 27924024, 29087512, 22234890
